Gene set: DIS3L2
Species: Homo sapiens
Database: Harmonizome dataset Pathway Commons Protein-Protein Interactions
Description: DIS3 like 3'-5' exoribonuclease 2. The protein encoded by this gene is similar in sequence to 3'/5' exonucleolytic subunits of the RNA exosome. The exosome is a large multimeric ribonucleotide complex responsible for degrading various RNA substrates. Several transcript variants, some protein-coding and some not, have been found for this gene. [provided by RefSeq, Mar 2012] (NCBI Entrez Gene Database, 129563)
Link: http://www.ncbi.nlm.nih.gov/gene/129563
Set type: interacting protein
Association: protein-protein associations from low-throughput or high-throughput protein-protein interaction data
Measurement: association by data aggregation

Genes (259):
MRPS23, HMGB1, SLIRP, SRSF7, RPS3A, RPS25, PABPN1, H1-0, RPS9, CAPRIN1, PECR, PARP2, H1-10, MAP4, KDM3A, MYCBP2, RBM39, CSNK2A2, DDB1, CCDC59, RPL22, SMARCAL1, DTYMK, POLRMT, FUBP3,
MTREX, KIFC1, RPL35, NAA38, MSI2, KHSRP, MORF4L2, FEZ1, MRPS2, SSB, ALKBH2, TARDBP, G3BP2, RPS10, THAP11, MOGS, RPA3, RPS4X, H2AC4, NONO, ZC2HC1A, SRSF2, C19orf53, PEG10, TRMT6,
RPL36A, SSRP1, RPL24, YBX1, EWSR1, POLR3A, ALYREF, LIN28B, ZC3H15, MSH2, SYNCRIP, FOXK1, RPL19, CSNK2B, RPS4Y2, RPS15A, RECQL, SMARCA5, USP10, PARP1, RPL26, UBC, POLR3B, CPSF7, SRSF4,
ASPH, ARID3A, XRCC6, H4C6, RPS3, MSH3, RNASEH1, LSM14B, TFAM, APTX, SNRNP200, DAZAP1, TRANK1, RFC3, PNKP, HP1BP3, PARP12, PCBP1, RFC2, RTCB, RNF213, H1-2, POLG, HNRNPA1, RBM42,
NPM1, RPL32, RPS23, MSH6, HMGB2, HSPA8, CCDC158, H2BC7, U2AF2, VIM, RPL8, HNRNPA3, RPL23A, TMEM214, RPA1, RFC4, RPL23, HNRNPK, SSBP1, SRP14, ASF1A, DIS3, LYZ, DDX1, POLR3D,
RPS26, DCAF6, METTL17, DDX5, RNMT, GEMIN5, RNF2, HNRNPC, HNRNPA2B1, GRSF1, PATZ1, PSIP1, CPSF6, ZKSCAN7, RBM19, LIG3, MGME1, HDLBP, HNRNPDL, DNAJC9, RPS14, STRAP, U2AF1, POLR3F, HNRNPL,
RPS8, PSME3, POLB, POLR3E, RBM14, ANKRD26, ATF2, SFPQ, LSM14A, RAMAC, HNRNPH1, HMGA1, MRPS9, IGF2BP1, TRMT112, RPS4Y1, POLG2, PSPC1, RPS7, CSNK2A1, HNRNPR, LSM3, PTBP1, RPL31, HNRNPLL,
VCL, SRSF3, CDH1, POLR2H, TIAL1, EIF4H, HMGA2, SUB1, RBM3, G3BP1, LRRC59, MARK2, CNBP, H1-5, TOP1, RFC1, CMAS, IGF2BP3, THRAP3, ELAVL1, HNRNPA0, ZNF787, GTF2I, HNRNPU, CSDE1,
DDX55, SRP9, MPG, PCBP2, POLR3C, NUCLEOLIN, XRCC5, HNRNPD, LSM1, RTRAF, RFC5, RPA2, EHHADH, FUBP1, FBL, BMI1, XRN2, RPL27A, XRCC1, IGF2BP2, HSPA9, FUS, POLR1C, ERI1, H1-4,
ARID3B, DDX18, EXOSC7, SYNE1, SNRPD3, HNRNPAB, CENPE, RPL38, TRMT61A, COPS6, LSM2, PRKDC, IMPDH2, DDB2, CIRBP, DDX3X, CBX2, RPS13, PHC2, RPS24, RPL17, PATL1, CBX4, DUS3L, SND1,
RPS6, POLR2E, TAF15, HMGB3, TIA1, RPS11, LRPPRC, SRSF5, HNRNPM
